GO term: DNA clamp unloader activity
Species: Macaca mulatta
Database: Gene Ontology annotations
Description: Facilitating the opening of the ring structure of the PCNA complex, or any of the related sliding clamp complexes, and their removal from the DNA duplex, driven by ATP hydrolysis.
Identifier: GO:0061860
Synonyms: DNA clamp unloading activity
Parent terms: is a ATP-dependent activity, acting on DNA
Aspect: molecular function
Evidence codes: IBA biological aspect of ancestor; IEA electronic annotation

Genes annotated directly (2):
- RFC1 (replication factor C subunit 1): enables, IBA; IEA
- ATAD5 (ATPase family AAA domain containing 5): enables, IBA; IEA
